Relations of Homo sapiens HS6ST1 in MSigDB transcription factor motif sets, through Pathway Commons

HS6ST1 has its expression controlled by HNF1A; LEF1.